Organism: Homo sapiens
Source: TFLink, small-scale evidence

Targets (9):
- MFN2 (mitofusin 2): inferred by curator [TRRUST]; PMID 29087512, 17828388
- APOA5 (apolipoprotein A5): inferred by curator [TRRUST]; PMID 16891307, 29087512
- OTC (ornithine transcarbamylase): inferred by curator [TRRUST]; PMID 16891307, 29087512
- ALDOB (aldolase, fructose-bisphosphate B): inferred by curator [TRRUST]; PMID 16891307, 29087512
- CYP2C9 (cytochrome P450 family 2 subfamily C member 9): inferred by curator [TRRUST]; PMID 29087512, 16882880
- MLYCD (malonyl-CoA decarboxylase): inferred by curator [TRRUST]; PMID 29087512, 16434556
- CYP7A1 (cytochrome P450 family 7 subfamily A member 1): inferred by curator [TRRUST]; PMID 16891307, 29087512
- APOC3 (apolipoprotein C3): inferred by curator [TRRUST]; PMID 16891307, 29087512
- PCK2 (phosphoenolpyruvate carboxykinase 2, mitochondrial): inferred by curator [TRRUST]; PMID 16891307, 29087512

Transcription factor: PPARGC1A (PPARG coactivator 1 alpha)
